microRNA set: PLA2G4E
Species: Homo sapiens
Database: miEAA, miRTarBase mature

microRNAs (6):
hsa-miR-4762-3p hsa-miR-4256 hsa-miR-514b-5p hsa-miR-345-5p hsa-miR-513c-5p hsa-miR-4282
